Organism: Caenorhabditis elegans
Source: Alliance of Genome Resources disease annotations
Evidence codes: IEA electronic annotation

Associated genes (5):
- rnt-1 (Runt-related transcription factor rnt-1): implicated via orthology, IEA based on RUNX2 (Hsa), Runx2 (Mmu)
- cebp-1 (CCAAT/enhancer-binding protein homolog 1): implicated via orthology, IEA based on Cebpb (Mmu)
- vab-15 (Homeobox protein vab-15): implicated via orthology, IEA based on MSX2 (Hsa)
- zip-4 (Transcription factor zip-4): implicated via orthology, IEA based on Cebpb (Mmu)
- bro-1 (Core-binding factor subunit beta homolog bro-1): implicated via orthology, IEA based on Cbfb (Mmu)

Further genes annotated to more specific terms (1):
- figo-1 (SAC domain-containing protein)

Disease: cleidocranial dysplasia
An osteochondrodysplasia that has material basis in mutations in the RUNX2 gene which results in undeveloped or absent located in clavicle along with delayed closing of fontanels in the located in skull.
Identifier: DOID:13994
Synonyms: CCD; CLCD1; cleidocranial digital dysostoses; cleidocranial digital dysostosis; cleidocranial dysostoses; cleidocranial dysostosis
Parent terms: is a autosomal dominant disease; is a osteochondrodysplasia; is a Craniofacial Abnormalities
Child terms with annotated genes: Yunis-Varon syndrome (1)
